# Plasmacytoid dendritic cell, Blood

Organism: Homo sapiens
Source: CellMarker 2.0
Tissue: Blood
Condition: normal

Marker genes (409):
- 33D1: company (PMID )
- ABCA15P: single-cell sequencing (PMID 28428369)
- ABCA2: single-cell sequencing (PMID 28428369)
- ABCA7: single-cell sequencing (PMID 28428369)
- ABHD15: single-cell sequencing (PMID 28428369)
- ABI2: single-cell sequencing (PMID 28428369)
- ABPARTS: single-cell sequencing (PMID 28428369)
- ADA: single-cell sequencing (PMID 28428369)
- ADAM19: single-cell sequencing (PMID 28428369)
- ADGRG5: reported as GPR114; single-cell sequencing (PMID 28428369)
- AFG2A (AAA ATPase AFG2A): single-cell sequencing (PMID 28428369)
- AHCY: single-cell sequencing (PMID 28428369)
- AHI1: single-cell sequencing (PMID 28428369)
- AHNAK2: single-cell sequencing (PMID 28428369)
- AK057596: single-cell sequencing (PMID 28428369)
- AK093551: single-cell sequencing (PMID 28428369)
- AK095700: single-cell sequencing (PMID 28428369)
- AK128525: single-cell sequencing (PMID 28428369)
- AL833181: single-cell sequencing (PMID 28428369)
- ALDH5A1: single-cell sequencing (PMID 28428369)
- ALG2: single-cell sequencing (PMID 28428369)
- ALOX5AP: single-cell sequencing (PMID 28428369)
- ANKRD36: single-cell sequencing (PMID 28428369)
- ANKRD36B (ankyrin repeat domain 36B): single-cell sequencing (PMID 28428369)
- ANKRD36BP1 (ankyrin repeat domain 36B pseudogene 1): single-cell sequencing (PMID 28428369)
- ANKRD36C: single-cell sequencing (PMID 28428369)
- ANKS3 (ankyrin repeat and sterile alpha motif domain containing 3): single-cell sequencing (PMID 28428369)
- APP: single-cell sequencing (PMID 28428369)
- ARHGEF4: single-cell sequencing (PMID 28428369)
- ARL6IP6: single-cell sequencing (PMID 28428369)
- ASPH: single-cell sequencing (PMID 28428369)
- ATG101: single-cell sequencing (PMID 28428369)
- ATP13A2 (ATPase cation transporting 13A2): single-cell sequencing (PMID 28428369)
- ATP2A3: single-cell sequencing (PMID 28428369)
- AX747844: single-cell sequencing (PMID 28428369)
- B4GALT1: single-cell sequencing (PMID 28428369)
- BC034268: single-cell sequencing (PMID 28428369)
- BC051760: single-cell sequencing (PMID 28428369)
- BCL11A: single-cell sequencing (PMID 28428369)
- BEX4: single-cell sequencing (PMID 28428369)
- BLNK: single-cell sequencing (PMID 28428369)
- BTAF1: single-cell sequencing (PMID 28428369)
- BX647938: single-cell sequencing (PMID 28428369)
- C12orf75: single-cell sequencing (PMID 28428369)
- CAPN15: reported as SOLH; single-cell sequencing (PMID 28428369)
- CARD11: single-cell sequencing (PMID 28428369)
- CCDC186: single-cell sequencing (PMID 28428369)
- CCDC50: single-cell sequencing (PMID 28428369)
- CCDC69: single-cell sequencing (PMID 28428369)
- CCR2 (C-C motif chemokine receptor 2): single-cell sequencing (PMID 28428369)
- CCR7: reported as CD197; company (PMID )
- CCS: single-cell sequencing (PMID 28428369)
- CD164: single-cell sequencing (PMID 28428369)
- CD1A: company (PMID )
- CD1B: company (PMID )
- CD1C: company (PMID )
- CD2AP (CD2 associated protein): single-cell sequencing (PMID 28428369)
- CD4: company (PMID )
- CD40: company (PMID )
- CD80: company (PMID )
- CD83: company (PMID )
- CD86: company (PMID )
- CD8A: reported as CD8; company (PMID )
- CD99: single-cell sequencing (PMID 28428369)
- CDCA7L: single-cell sequencing (PMID 28428369)
- CEP135: single-cell sequencing (PMID 28428369)
- CLCN5: single-cell sequencing (PMID 28428369)
- CLEC4C: reported as BDCA2, CD303; company (PMID ); experiment (PMID 20888334); single-cell sequencing (PMID 28428369)
- CLIC3: single-cell sequencing (PMID 28428369)
- CLN8: single-cell sequencing (PMID 28428369)
- CMKLR1: single-cell sequencing (PMID 28428369)
- CNP: single-cell sequencing (PMID 28428369)
- COBLL1: single-cell sequencing (PMID 28428369)
- COL24A1: single-cell sequencing (PMID 28428369)
- CREB3L2: single-cell sequencing (PMID 28428369)
- CRIM1: single-cell sequencing (PMID 28428369)
- CRYM: single-cell sequencing (PMID 28428369)
- CSF2RB: single-cell sequencing (PMID 28428369)
- CSNK1E: single-cell sequencing (PMID 28428369)
- CTNS: single-cell sequencing (PMID 28428369)
- CTSB: single-cell sequencing (PMID 28428369)
- CUX2: single-cell sequencing (PMID 28428369)
- CXCR3: single-cell sequencing (PMID 28428369)
- CYB561A3: reported as CYBASC3; single-cell sequencing (PMID 28428369)
- CYP46A1: single-cell sequencing (PMID 28428369)
- CYSLTR1: single-cell sequencing (PMID 28428369)
- CYTH4: single-cell sequencing (PMID 28428369)
- DAAM1: single-cell sequencing (PMID 28428369)
- DAB2: single-cell sequencing (PMID 28428369)
- DAPK2: single-cell sequencing (PMID 28428369)
- DCK: single-cell sequencing (PMID 28428369)
- DCPS: single-cell sequencing (PMID 28428369)
- DENND5B: single-cell sequencing (PMID 28428369)
- DERL3: single-cell sequencing (PMID 28428369)
- DHRS7: single-cell sequencing (PMID 28428369)
- DHTKD1: single-cell sequencing (PMID 28428369)
- DKFZP586I1420: single-cell sequencing (PMID 28428369)
- DPPA4: single-cell sequencing (PMID 28428369)
- DQ572107: single-cell sequencing (PMID 28428369)
- DQ576756: single-cell sequencing (PMID 28428369)
- DSN1: single-cell sequencing (PMID 28428369)
- DUSP5 (dual specificity phosphatase 5): single-cell sequencing (PMID 28428369)
- EFHC1: single-cell sequencing (PMID 28428369)
- EGLN3: single-cell sequencing (PMID 28428369)
- EIF4A3: single-cell sequencing (PMID 28428369)
- EMB: single-cell sequencing (PMID 28428369)
- EPHB1: single-cell sequencing (PMID 28428369)
- ERN1: single-cell sequencing (PMID 28428369)
- ERO1B: reported as ERO1LB; single-cell sequencing (PMID 28428369)
- ERP29: single-cell sequencing (PMID 28428369)
- F4/80: company (PMID )
- FAABTP: single-cell sequencing (PMID 28428369)
- FCHSD2 (FCH and double SH3 domains 2): single-cell sequencing (PMID 28428369)
- FHIP1A: reported as FAM160A1; single-cell sequencing (PMID 28428369)
- FKBP2: single-cell sequencing (PMID 28428369)
- FLJ42627: single-cell sequencing (PMID 28428369)
- FLNB: single-cell sequencing (PMID 28428369)
- FMNL3: single-cell sequencing (PMID 28428369)
- FOXRED2: single-cell sequencing (PMID 28428369)
- FUT7: single-cell sequencing (PMID 28428369)
- FZD3 (frizzled class receptor 3): single-cell sequencing (PMID 28428369)
- GAB1: single-cell sequencing (PMID 28428369)
- GALNT2: single-cell sequencing (PMID 28428369)
- GAPT: single-cell sequencing (PMID 28428369)
- GAS6: single-cell sequencing (PMID 28428369)
- GGA2: single-cell sequencing (PMID 28428369)
- GLCE: single-cell sequencing (PMID 28428369)
- GNG7: single-cell sequencing (PMID 28428369)
- GPM6B: single-cell sequencing (PMID 28428369)
- GPR183 (G protein-coupled receptor 183): single-cell sequencing (PMID 28428369)
- GZMB: single-cell sequencing (PMID 28428369)
- HERPUD1: single-cell sequencing (PMID 28428369)
- HIGD1A: single-cell sequencing (PMID 28428369)
- HLA-DR: company (PMID )
- HNRNPA1L2: single-cell sequencing (PMID 28428369)
- HPS4: single-cell sequencing (PMID 28428369)
- HSP90B1: single-cell sequencing (PMID 28428369)
- IDH3A: single-cell sequencing (PMID 28428369)
- IFI44L: single-cell sequencing (PMID 28428369)
- IFNLR1: reported as IL28RA; single-cell sequencing (PMID 28428369)
- IGFBP3: single-cell sequencing (PMID 28428369)
- IGFLR1: single-cell sequencing (PMID 28428369)
- IL3RA (interleukin 3 receptor subunit alpha): reported as CD123; company (PMID ); experiment (PMID 20888334); single-cell sequencing (PMID 28428369)
- IQGAP2: single-cell sequencing (PMID 28428369)
- IRF2BP2: single-cell sequencing (PMID 28428369)
- IRF4: single-cell sequencing (PMID 28428369)
- IRF7: single-cell sequencing (PMID 28428369)
- IRF8: single-cell sequencing (PMID 28428369)
- ITGA4: company (PMID )
- ITGAE: single-cell sequencing (PMID 28428369)
- ITGAM: company (PMID )
- ITGAX (integrin subunit alpha X): company (PMID )
- ITM2C: single-cell sequencing (PMID 28428369)
- ITPR1: single-cell sequencing (PMID 28428369)
- ITPR2: single-cell sequencing (PMID 28428369)
- JCHAIN: reported as IGJ; single-cell sequencing (PMID 28428369)
- KANK1 (KN motif and ankyrin repeat domains 1): single-cell sequencing (PMID 28428369)
- KIRREL3: single-cell sequencing (PMID 28428369)
- KRR1: single-cell sequencing (PMID 28428369)
- KRT5: single-cell sequencing (PMID 28428369)
- LAIR1: single-cell sequencing (PMID 28428369)
- LAMP5: single-cell sequencing (PMID 28428369)
- LGMN: single-cell sequencing (PMID 28428369)
- LILRA4: reported as CD85g; company (PMID ); single-cell sequencing (PMID 28428369)
- LILRB4: single-cell sequencing (PMID 28428369)
- LIME1: single-cell sequencing (PMID 28428369)
- LINC-PINT: single-cell sequencing (PMID 28428369)
- LINC03122: single-cell sequencing (PMID 28428369)
- LMAN1: single-cell sequencing (PMID 28428369)
- LOC100131089: single-cell sequencing (PMID 28428369)
- LOC100131564: single-cell sequencing (PMID 28428369)
- LOC100233209: single-cell sequencing (PMID 28428369)
- LOC100507600: single-cell sequencing (PMID 28428369)
- LOC284551: single-cell sequencing (PMID 28428369)
- LOC285972: single-cell sequencing (PMID 28428369)
- LOC400657: single-cell sequencing (PMID 28428369)
- LOC642776: single-cell sequencing (PMID 28428369)
- LOC644961: single-cell sequencing (PMID 28428369)
- LOC652276: single-cell sequencing (PMID 28428369)
- LRP8: single-cell sequencing (PMID 28428369)
- LRRC36: single-cell sequencing (PMID 28428369)
- LTB: single-cell sequencing (PMID 28428369)
- LY9: single-cell sequencing (PMID 28428369)
- MAGED1: single-cell sequencing (PMID 28428369)
- MAN2B1: single-cell sequencing (PMID 28428369)
- MAP1A (microtubule associated protein 1A): single-cell sequencing (PMID 28428369)
- MAP2K6: single-cell sequencing (PMID 28428369)
- MAP4K4: single-cell sequencing (PMID 28428369)
- MAPKAPK2: single-cell sequencing (PMID 28428369)
- MCOLN2: single-cell sequencing (PMID 28428369)
- MDFIC: single-cell sequencing (PMID 28428369)
- MDN1: single-cell sequencing (PMID 28428369)
- MEF2D: single-cell sequencing (PMID 28428369)
- MFSD2A: single-cell sequencing (PMID 28428369)
- MGAT4A: single-cell sequencing (PMID 28428369)
- MHC Class II: company (PMID )
- MIF4GD: single-cell sequencing (PMID 28428369)
- MILR1: single-cell sequencing (PMID 28428369)
- MPIG6B: single-cell sequencing (PMID 28428369)
- MRNIP: single-cell sequencing (PMID 28428369)
- MRPL36: single-cell sequencing (PMID 28428369)
- MS4A6A (membrane spanning 4-domains A6A): single-cell sequencing (PMID 28428369)
- MYB: single-cell sequencing (PMID 28428369)
- MYBL2: single-cell sequencing (PMID 28428369)
- MYO1E: single-cell sequencing (PMID 28428369)
- MZB1: single-cell sequencing (PMID 28428369)
- N4BP2: single-cell sequencing (PMID 28428369)
- N4BP2L1 (NEDD4 binding protein 2 like 1): single-cell sequencing (PMID 28428369)
- NAPSA: single-cell sequencing (PMID 28428369)
- NCF1 (neutrophil cytosolic factor 1): single-cell sequencing (PMID 28428369)
- NCF1B: single-cell sequencing (PMID 28428369)
- NCF1C: single-cell sequencing (PMID 28428369)
- NEK8: single-cell sequencing (PMID 28428369)
- NFATC2IP: single-cell sequencing (PMID 28428369)
- NFX1: single-cell sequencing (PMID 28428369)
- NGLY1: single-cell sequencing (PMID 28428369)
- NIBAN3: reported as FAM129C; single-cell sequencing (PMID 28428369)
- NICN1: single-cell sequencing (PMID 28428369)
- NOP56: single-cell sequencing (PMID 28428369)
- NOPCHAP1: single-cell sequencing (PMID 28428369)
- NOTCH4: single-cell sequencing (PMID 28428369)
- NPC1: single-cell sequencing (PMID 28428369)
- NPC2: single-cell sequencing (PMID 28428369)
- NRP1: reported as CD304; company (PMID ); experiment (PMID 29105205); single-cell sequencing (PMID 28428369)
- NUCB2: single-cell sequencing (PMID 28428369)
- OCLN: single-cell sequencing (PMID 28428369)
- OFD1: single-cell sequencing (PMID 28428369)
- OGT (O-linked N-acetylglucosamine (GlcNAc) transferase): single-cell sequencing (PMID 28428369)
- OVOS2P: single-cell sequencing (PMID 28428369)
- P2RY14: single-cell sequencing (PMID 28428369)
- P2RY6: single-cell sequencing (PMID 28428369)
- P4HB (prolyl 4-hydroxylase subunit beta): single-cell sequencing (PMID 28428369)
- PACSIN1: single-cell sequencing (PMID 28428369)
- PAFAH2: single-cell sequencing (PMID 28428369)
- PAIP1: single-cell sequencing (PMID 28428369)
- PAPLN: single-cell sequencing (PMID 28428369)
- PARK7: single-cell sequencing (PMID 28428369)
- PARP10: single-cell sequencing (PMID 28428369)
- PAXX: single-cell sequencing (PMID 28428369)
- PCMTD1: single-cell sequencing (PMID 28428369)
- PCNX1: reported as PCNX; single-cell sequencing (PMID 28428369)
- PCYOX1 (prenylcysteine oxidase 1): single-cell sequencing (PMID 28428369)
- PDCD1LG2 (programmed cell death 1 ligand 2): reported as CD273; company (PMID )
- PDCD4: single-cell sequencing (PMID 28428369)
- PDIA4: single-cell sequencing (PMID 28428369)
- PFKFB2: single-cell sequencing (PMID 28428369)
- PFKP: single-cell sequencing (PMID 28428369)
- PHC3: single-cell sequencing (PMID 28428369)
- PHEX: single-cell sequencing (PMID 28428369)
- PHLPP2: single-cell sequencing (PMID 28428369)
- PIK3CD (phosphatidylinositol-4,5-bisphosphate 3-kinase catalytic subunit delta): single-cell sequencing (PMID 28428369)
- PLAAT3: reported as PLA2G16; single-cell sequencing (PMID 28428369)
- PLAC8 (placenta associated 8): single-cell sequencing (PMID 28428369)
- PLD4: single-cell sequencing (PMID 28428369)
- PLP2: single-cell sequencing (PMID 28428369)
- PLXNA4: single-cell sequencing (PMID 28428369)
- PMS2P2 (PMS1 homolog 2, mismatch repair system component pseudogene 2): reported as PMS2L2; single-cell sequencing (PMID 28428369)
- PMS2P5: single-cell sequencing (PMID 28428369)
- POLB: single-cell sequencing (PMID 28428369)
- PPARA: single-cell sequencing (PMID 28428369)
- PPFIBP1: single-cell sequencing (PMID 28428369)
- PPM1J: single-cell sequencing (PMID 28428369)
- PPM1K: single-cell sequencing (PMID 28428369)
- PPP1R14B: single-cell sequencing (PMID 28428369)
- PPP6R1: single-cell sequencing (PMID 28428369)
- PRXL2A: single-cell sequencing (PMID 28428369)
- PTCRA: single-cell sequencing (PMID 28428369)
- PTK7: single-cell sequencing (PMID 28428369)
- PTPRC: reported as CD45R; company (PMID )
- PTPRCAP: single-cell sequencing (PMID 28428369)
- PTPRS: single-cell sequencing (PMID 28428369)
- QDPR: single-cell sequencing (PMID 28428369)
- RABGAP1L: single-cell sequencing (PMID 28428369)
- RASD1: single-cell sequencing (PMID 28428369)
- RCL1: single-cell sequencing (PMID 28428369)
- RHEX: single-cell sequencing (PMID 28428369)
- RIOX2: reported as MINA; single-cell sequencing (PMID 28428369)
- RMC1: single-cell sequencing (PMID 28428369)
- RNASE6: single-cell sequencing (PMID 28428369)
- RNASEH2B: single-cell sequencing (PMID 28428369)
- RNASET2: single-cell sequencing (PMID 28428369)
- RNF5: single-cell sequencing (PMID 28428369)
- RRBP1: single-cell sequencing (PMID 28428369)
- RREB1: single-cell sequencing (PMID 28428369)
- RUBCN: reported as KIAA0226; single-cell sequencing (PMID 28428369)
- RUBCNL: reported as KIAA0226L; single-cell sequencing (PMID 28428369)
- RUNX2: single-cell sequencing (PMID 28428369)
- S100PBP: single-cell sequencing (PMID 28428369)
- SBDS: single-cell sequencing (PMID 28428369)
- SCAMP5: single-cell sequencing (PMID 28428369)
- SCARB2: single-cell sequencing (PMID 28428369)
- SCN9A: single-cell sequencing (PMID 28428369)
- SDE2: single-cell sequencing (PMID 28428369)
- SEC11C: single-cell sequencing (PMID 28428369)
- SEC61A1: single-cell sequencing (PMID 28428369)
- SEC61B: single-cell sequencing (PMID 28428369)
- SEC61G: single-cell sequencing (PMID 28428369)
- SEL1L3: single-cell sequencing (PMID 28428369)
- SELENOS: reported as SELS; single-cell sequencing (PMID 28428369)
- SELL: single-cell sequencing (PMID 28428369)
- SEP11: single-cell sequencing (PMID 28428369)
- SEPT1': single-cell sequencing (PMID 28428369)
- SERPINF1: single-cell sequencing (PMID 28428369)
- SERTAD2: single-cell sequencing (PMID 28428369)
- SETBP1: single-cell sequencing (PMID 28428369)
- SFT2D2: single-cell sequencing (PMID 28428369)
- SGSM3: single-cell sequencing (PMID 28428369)
- SIDT1: single-cell sequencing (PMID 28428369)
- Siglec H: company (PMID )
- SIT1 (signaling threshold regulating transmembrane adaptor 1): single-cell sequencing (PMID 28428369)
- SIVA1: single-cell sequencing (PMID 28428369)
- SLA2: single-cell sequencing (PMID 28428369)
- SLC12A2: single-cell sequencing (PMID 28428369)
- SLC12A3: single-cell sequencing (PMID 28428369)
- SLC15A4: single-cell sequencing (PMID 28428369)
- SLC20A1: single-cell sequencing (PMID 28428369)
- SLC23A2: single-cell sequencing (PMID 28428369)
- SLC2A1: single-cell sequencing (PMID 28428369)
- SLC33A1: single-cell sequencing (PMID 28428369)
- SLC35E2A: reported as SLC35E2; single-cell sequencing (PMID 28428369)
- SLC38A1: single-cell sequencing (PMID 28428369)
- SLC38A2: single-cell sequencing (PMID 28428369)
- SLC3A2: single-cell sequencing (PMID 28428369)
- SLC7A11: single-cell sequencing (PMID 28428369)
- SLC7A5: single-cell sequencing (PMID 28428369)
- SMC6: single-cell sequencing (PMID 28428369)
- SMIM3: single-cell sequencing (PMID 28428369)
- SMIM5: single-cell sequencing (PMID 28428369)
- SMPD3: single-cell sequencing (PMID 28428369)
- SND1 (staphylococcal nuclease and tudor domain containing 1): single-cell sequencing (PMID 28428369)
- SNRNP25: single-cell sequencing (PMID 28428369)
- SNRPN: reported as SNURF-SNRPN; single-cell sequencing (PMID 28428369)
- SORL1 (sortilin related receptor 1): single-cell sequencing (PMID 28428369)
- SP4: single-cell sequencing (PMID 28428369)
- SPART: reported as SPG20; single-cell sequencing (PMID 28428369)
- SPCS1: single-cell sequencing (PMID 28428369)
- SPIB: single-cell sequencing (PMID 28428369)
- SPICE1: single-cell sequencing (PMID 28428369)
- SPNS3: single-cell sequencing (PMID 28428369)
- SPON2: single-cell sequencing (PMID 28428369)
- SRPRA: reported as SRPR; single-cell sequencing (PMID 28428369)
- SSR4 (signal sequence receptor subunit 4): single-cell sequencing (PMID 28428369)
- ST3GAL2 (ST3 beta-galactoside alpha-2,3-sialyltransferase 2): single-cell sequencing (PMID 28428369)
- ST3GAL4: single-cell sequencing (PMID 28428369)
- ST6GALNAC4 (ST6 N-acetylgalactosaminide alpha-2,6-sialyltransferase 4): single-cell sequencing (PMID 28428369)
- STAG3L1: single-cell sequencing (PMID 28428369)
- STAG3L3: single-cell sequencing (PMID 28428369)
- STAMBPL1: single-cell sequencing (PMID 28428369)
- STMN1: single-cell sequencing (PMID 28428369)
- STRBP: single-cell sequencing (PMID 28428369)
- STT3A: single-cell sequencing (PMID 28428369)
- SULF2: single-cell sequencing (PMID 28428369)
- SUSD1: single-cell sequencing (PMID 28428369)
- SUZ12P1: reported as SUZ12P; single-cell sequencing (PMID 28428369)
- SYS1: single-cell sequencing (PMID 28428369)
- TACC1: single-cell sequencing (PMID 28428369)
- TASL: single-cell sequencing (PMID 28428369)
- TASP1: single-cell sequencing (PMID 28428369)
- TATDN3: single-cell sequencing (PMID 28428369)
- TAX1BP3: single-cell sequencing (PMID 28428369)
- TBC1D32: single-cell sequencing (PMID 28428369)
- TBC1D4: single-cell sequencing (PMID 28428369)
- TBCC: single-cell sequencing (PMID 28428369)
- TCF4: single-cell sequencing (PMID 28428369)
- TCL1A: single-cell sequencing (PMID 28428369)
- TCL6: single-cell sequencing (PMID 28428369)
- TEX2: single-cell sequencing (PMID 28428369)
- TGFBI: single-cell sequencing (PMID 28428369)
- TGFBR2: single-cell sequencing (PMID 28428369)
- THSD1P1 (thrombospondin type 1 domain containing 1 pseudogene 1): single-cell sequencing (PMID 28428369)
- TLR7: single-cell sequencing (PMID 28428369)
- TMEM109: single-cell sequencing (PMID 28428369)
- TMEM268: single-cell sequencing (PMID 28428369)
- TMEM63A: single-cell sequencing (PMID 28428369)
- TMIGD2: single-cell sequencing (PMID 28428369)
- TNFAIP3: single-cell sequencing (PMID 28428369)
- TNFRSF21: single-cell sequencing (PMID 28428369)
- TP53I11: single-cell sequencing (PMID 28428369)
- TP53I13 (tumor protein p53 inducible protein 13): single-cell sequencing (PMID 28428369)
- TPM2: single-cell sequencing (PMID 28428369)
- TPST2: single-cell sequencing (PMID 28428369)
- TRAF4: single-cell sequencing (PMID 28428369)
- TRAM1: single-cell sequencing (PMID 28428369)
- TRDMT1: single-cell sequencing (PMID 28428369)
- TRIM74: single-cell sequencing (PMID 28428369)
- TRRAP: single-cell sequencing (PMID 28428369)
- TSPAN13 (tetraspanin 13): single-cell sequencing (PMID 28428369)
- TSPAN3: single-cell sequencing (PMID 28428369)
- TTC24: single-cell sequencing (PMID 28428369)
- TUBB6: single-cell sequencing (PMID 28428369)
- TULP4: single-cell sequencing (PMID 28428369)
- TUT4: reported as ZCCHC11; single-cell sequencing (PMID 28428369)
- TXN: single-cell sequencing (PMID 28428369)
- TXNDC5: single-cell sequencing (PMID 28428369)
- UBA5: single-cell sequencing (PMID 28428369)
- UBE2J1: single-cell sequencing (PMID 28428369)
- UGCG (UDP-glucose ceramide glucosyltransferase): single-cell sequencing (PMID 28428369)
- USP11: single-cell sequencing (PMID 28428369)
- USP24: single-cell sequencing (PMID 28428369)
- VAMP1: single-cell sequencing (PMID 28428369)
- VEGFB: single-cell sequencing (PMID 28428369)
- VIPR2: single-cell sequencing (PMID 28428369)
- ZBTB33: single-cell sequencing (PMID 28428369)
- ZDHHC17: single-cell sequencing (PMID 28428369)
- ZDHHC4: single-cell sequencing (PMID 28428369)
- ZFAT: single-cell sequencing (PMID 28428369)
- ZFYVE26: single-cell sequencing (PMID 28428369)
- ZNF506: single-cell sequencing (PMID 28428369)
- ZNF527: single-cell sequencing (PMID 28428369)

Cell Ontology: CL:0000784
Papers: Expression of dendritic cell markers CD11c/BDCA-1 and CD123/BDCA-2 in coronary artery disease upon activation in whole blood. Journal of immunological methods 2010 (PMID 20888334) | Single-cell RNA-seq reveals new types of human blood dendritic cells, monocytes, and progenitors. Science (New York, N.Y.) 2017 (PMID 28428369) | Enhanced antigen presenting and T cell functions during late-phase allergic responses in the lung. Clinical and experimental allergy : journal of the British Society for Allergy and Clinical Immunology 2017 (PMID 29105205)
